# immune response-inhibiting signal transduction

Organism: Mus musculus
Source: Gene Ontology annotations
Aspect: biological process
Evidence codes: IMP mutant phenotype; ISO sequence orthology

The cascade of processes by which a signal interacts with a receptor, causing a change in the level or activity of a second messenger or other downstream target, and ultimately leading to inhibition of an immune response.

Genes annotated directly (2):
- Il20rb (interleukin 20 receptor beta): acts upstream of or within, IMP (occurs in T cell) PMID:19124723
- Siglech (sialic acid binding Ig-like lectin H): involved in, ISO

Further genes annotated to more specific terms (15):
Ncr1, Pira12, Lyn, Kir3dl1, Sh2d1b1, Pirb, Gp6, Pira2, Pira13, Lair1, Lilrb4a, Clec12b, Lilrb4b, Lilra5, Lilra6

Identifier: GO:0002765
Parent terms: is a immune response-regulating signaling pathway
Child terms with annotated genes: immune response-inhibiting cell surface receptor signaling pathway (15)
